Organism: Drosophila melanogaster
Source: Alliance of Genome Resources curated wild-type expression

Genes expressed here (4):
- Phm (Peptidylglycine-alpha-hydroxylating monooxygenase): (third instar larval stage, immunohistochemistry) PMID:12642483
- Gfrl (Glial cell line-derived neurotrophic family receptor-like): (larval stage, in situ reporter) PMID:26053861
- dimm (dimmed): (third instar larval stage, in situ reporter) PMID:12642483
- dve (defective proventriculus): (embryonic stage 16, immunohistochemistry) PMID:9732270

Further genes annotated to more specific terms (157):
Men-b, Sirt1, Map60, Actbeta, vig, Orct, Fer1HCH, Ae2, CG31098, miple2, drm, cora, hid, 5-HT7, RapGAP1, Fer2LCH, kst, Pal2, ChAT, Lis-1, Ddc, spir, lncRNA:CR43650, twr, CG10479,
ZnT63C, NPF, bin3, Vav, CG42673, E(spl)m2-BFM, Spt-I, insc, Hmbs, Grip, COX5B, noc, PCNA, Ubc6, trx, Acat2, asl, CG7149, Rho1, RnrS, CG18135, Cyt-c-p, DopEcR, CG14253, cpo,
sn, MESR3, Bx, Kaz, CG1273, LeuRS-m, CCHa1, wde, unc-4, CG11367, pyr, CG8562, blo, CCHa2, CG13004, E2f1, mex1, Myo61F, pHCl-2, VhaAC39-1, sgl, ps, MtnE, GstT3, Orp8,
Sptz, Mip, ry, CG10300, bab1, CG15695, MtnD, Nep1, CG7860, path, slbo, mRpL24, Tre1, Ndg, Kr-h1, CG11811, rdog, CG4612, Orc5, Apc2, amon, Noa36, CG5171, drl, CG5828,
Su(H), CG7714, hng3, ATP7, Tab2, CG11164, laza, comm, br, Nak, Usp12-46, Sply, Ama, mAcon1, Met, pros, Vha44, TyrRII, Tk, Lkr, DnaJ-H, sprt, Delta, CG7900, SF2,
Eip75B, esg, Dh31, CG11961, Bacc, Plp, Ugt37D1, INPP5E, Ppn, bw, Nap1, Myd88, VhaSFD, out, AhcyL1, AP-2alpha, fng, elav, SREBP, Sulf1, Mvl, Fer1, alpha-Spec, Tsp42Ed, for,
kay, CG30015, Rbf, lab, Bcs1, kar, Meltrin

Structure: embryonic/larval midgut cell
Cell of the embryonic or larval midgut.
Identifier: FBbt:00001886
Parent terms: is a somatic cell; part of embryonic/larval midgut
Child terms with annotated genes: adult midgut progenitor cell (38); embryonic/larval midgut muscle cell (2); larval enteroendocrine cell (46); larval midgut enterocyte (83); peripheral cell (1)
